GO term: B cell mediated immunity
Species: Sus scrofa
Database: Gene Ontology annotations
Description: Any process involved with the carrying out of an immune response by a B cell, through, for instance, the production of antibodies or cytokines, or antigen presentation to T cells.
Identifier: GO:0019724
Synonyms: B lymphocyte mediated immune effector process; B lymphocyte mediated immunity; B-cell mediated immune effector process; B-cell mediated immunity; B-lymphocyte mediated immune effector process; B-lymphocyte mediated immunity
Parent terms: is a lymphocyte mediated immunity; is a adaptive immune response based on somatic recombination of immune receptors built from immunoglobulin superfamily domains
Child terms with annotated genes: immunoglobulin mediated immune response (56)
Aspect: biological process
Evidence codes: IEA electronic annotation

Genes annotated directly (2):
- CD40 (CD40 molecule): involved in, IEA
- CD70 (CD70 molecule): involved in, IEA

Further genes annotated to more specific terms (56):
- A0A0A0MY58
- A0A286ZIM1
- A0A286ZJL9
- A0A286ZJZ7
- A0A286ZSX6
- A0A287AP28
- A0A287BAB3
- A0A287BRE1
- A0A5G2QXT5
- A0A8W4F6L3
- A0A8W4F7N5
- A0A8W4F807
- A0A8W4F8U6
- A0A8W4FA34
- A0A8W4FC15
- A0A8W4FC67
- A0A8W4FDG3
- A0A8W4FEK6
- A0A8W4FEL9
- A0A8W4FGI9
- A0A8W4FGK7
- A0A8W4FHQ3
- A0A8W4FI53
- A0A8W4FJA1
- A0A8W4FMG3
- A0A8W4FMI6
- A0A8W4FQ38
- BATF (basic leucine zipper ATF-like transcription factor)
- C1QA (complement C1q A chain)
- C1QC (complement C1q C chain)
- C1S (complement C1s)
- C3 (complement C3)
- C5 (complement C5)
- CD19 (CD19 molecule)
- CD81 (CD81 molecule)
- CSF2RB (colony stimulating factor 2 receptor subunit beta)
- EXOSC3 (exosome component 3)
- EXOSC6 (exosome component 6)
- FCER1A (Fc epsilon receptor Ia)
- FCGR1A (Fc gamma receptor Ia)
- FCGR3A (Fc gamma receptor IIIa)
- FCRLB (Fc receptor like B)
- HSPD1 (heat shock protein family D (Hsp60) member 1)
- IGHM
- IGLL1 (immunoglobulin lambda like polypeptide 1)
- IL2RB (interleukin 2 receptor subunit beta)
- IL9R (interleukin 9 receptor)
- LOC100125542 (immunoglobulin heavy variable 3-23)
- LOC110260307
- MSH2 (mutS homolog 2)
- NFKBIZ (NFKB inhibitor zeta)
- P01846
- PCYT1A (phosphate cytidylyltransferase 1A, choline)
- RNF8 (ring finger protein 8)
- SANBR (SANT and BTB domain regulator of CSR)
- ZP3 (zona pellucida glycoprotein 3)
